Kinase: HIPK3 (homeodomain interacting protein kinase 3)
Organism: Homo sapiens
Source: KEA3, HIPPIE library
Content: binding partners from HIPPIE

Interacting proteins (41):
AR, ARRB2, C1QA, CREB1, CRYBG1, DAXX, FADD, FAS, FLNB, FLNC, GLUL, GORASP1, GRB2, HEYL, HIPK3, HNRNPA1, HNRNPA2B1, HNRNPL, LIMD1, LIMK2, LIMS2, MBD1, MTMR4, NR2F2, RGS3,
SIAH1, SIAH2, SKIL, SNIP1, SRSF1, SRSF5, SUMO1, TGFB1I1, TOX4, TP53, TP73, TRA2B, TRIM25, UBE2I, ZNF107, ZYX
